Organism: Mus musculus
Source: miEAA, miRPathDB GO Molecular function mature

microRNAs (8):
mmu-miR-100-3p mmu-miR-186-5p mmu-miR-3080-3p mmu-miR-369-5p mmu-miR-532-5p mmu-miR-654-5p mmu-miR-7085-3p mmu-miR-713

microRNA set: organic cyclic compound binding
